Organism: Homo sapiens
Source: Enrichr library DisGeNET
Set type: genes associated with a disease
Resource: https://www.disgenet.org

Genes (23):
AGT, CACNA1A, CSF2, DNAJC12, EGLN2, EGLN3, GCH1, HNF1A, HPD, LAMC2, LAT, LRIT1, NIF3L1, PAH, PAM, PCBD1, PDSS1, PHC1, PTS, QDPR, SHCBP1, SLC7A5, SPR

Gene list: Hyperphenylalaninaemia
